microRNA set: D-glutamate cyclase activity (GO:0047820)
Species: Mus musculus
Database: miEAA, GO Annotations indirect mature

microRNAs (4):
mmu-miR-511-3p, mmu-miR-743b-3p, mmu-miR-743a-3p, mmu-miR-494-3p
